WAY-349277
Homo sapiens, Probes & Drugs

Targets (5):
- KDM4E (lysine demethylase 4E): biochemical pActivity 4.45
- KMT2A (lysine methyltransferase 2A): biochemical pActivity 4.5
- MEN1 (menin 1): biochemical pActivity 4.5
- POLB (DNA polymerase beta): biochemical pActivity 5.3
- RORC (RAR related orphan receptor C): biochemical pActivity 4.75
